GO term: biliverdin reductase (NADPH) activity
Species: Homo sapiens
Database: Gene Ontology annotations
Description: Catalysis of the reaction: bilirubin IXalpha + NADP+ = biliverdin IXalpha + NADPH + H+.
Identifier: GO:0106277
Synonyms: biliverdin reductase (NADP+) activity
Parent terms: is a biliverdin reductase [NAD(P)H] activity
Aspect: molecular function
Evidence codes: EXP inferred from experiment; IEA electronic annotation

Genes annotated directly (1):
- BLVRA (biliverdin reductase A): enables, EXP PMID:10858451; EXP PMID:7929092; EXP PMID:8424666; EXP PMID:8631357; 1 more
